GO term: microtubule cytoskeleton organization
Species: Rattus norvegicus
Database: Gene Ontology annotations
Description: A process that is carried out at the cellular level which results in the assembly, arrangement of constituent parts, or disassembly of cytoskeletal structures comprising microtubules and their associated proteins.
Identifier: GO:0000226
Synonyms: microtubule cytoskeleton organisation
Parent terms: is a cytoskeleton organization; is a microtubule-based process
Child terms with annotated genes: microtubule bundle formation (141); microtubule nucleation (25); spindle organization (185); modulation of microtubule cytoskeleton involved in cerebral cortex radial glia guided migration (5); establishment or maintenance of microtubule cytoskeleton polarity (5); microtubule organizing center organization (103); microtubule polymerization or depolymerization (68); cytoplasmic microtubule organization (67); microtubule anchoring (24); microtubule severing (11); establishment of spindle localization (55); microtubule cytoskeleton organization involved in establishment of planar polarity (3); microtubule cytoskeleton organization involved in mitosis (131)
Aspect: biological process
Further genes annotated only to more specific terms: 441
Evidence codes: IBA biological aspect of ancestor; IDA direct assay; IEA electronic annotation; IMP mutant phenotype; ISO sequence orthology; ISS sequence or structural similarity

Genes annotated directly (22):
- Atxn3 (ataxin 3): acts upstream of or within, ISO | involved in, ISS
- Ccdc8 (coiled-coil domain containing 8 subunit of 3M complex): involved in, ISS; IBA; ISO
- Cdk5rap2 (CDK5 regulatory subunit associated protein 2): involved in, IEA; ISS; ISO
- Clasp2 (cytoplasmic linker associated protein 2): involved in, ISS; ISO
- Cul7 (cullin 7): involved in, ISS; ISO
- Drc4 (dynein regulatory complex subunit 4): involved in, ISS; ISO
- Eml1 (EMAP like 1): involved in, ISS; IBA; ISO
- Gapdh (glyceraldehyde-3-phosphate dehydrogenase): involved in, IDA PMID:15312048
- Map1a (microtubule-associated protein 1A): involved in, IEA; IBA; ISO
- Map1b (microtubule-associated protein 1B): involved in, IEA; IBA
- Map1s (microtubule-associated protein 1S): acts upstream of or within, ISO | involved in, IEA; IBA
- Map7d1 (MAP7 domain containing 1): involved in, IEA; ISS; IBA; ISO
- Map7d2 (MAP7 domain containing 2): involved in, IMP PMID:35470240; IEA; IBA; ISO
- Mapt (microtubule-associated protein tau): acts upstream of or within, ISO | involved in, ISS; IBA; ISO
- Mark1 (microtubule affinity regulating kinase 1): involved in, IMP PMID:9108484
- Obsl1 (obscurin like cytoskeletal adaptor 1): involved in, ISS; IBA; IEA; ISO
- Prc1 (protein regulator of cytokinesis 1): involved in, IEA; IBA
- Son (SON DNA and RNA binding protein): acts upstream of, ISO
- Tbce (tubulin folding cofactor E): acts upstream of or within, ISO | involved in, ISS; IBA; ISO
- Tuba1b (tubulin, alpha 1B): involved in, ISS; IBA; ISO
- Tubb3 (tubulin, beta 3 class III): involved in, ISS; IBA; IEA; ISO
- Tube1 (tubulin, epsilon 1): involved in, IBA; IEA; ISO

Genes annotated directly: involved in, IBA (37):
- Mark3 (microtubule affinity regulating kinase 3)
- Txndc9 (thioredoxin domain containing 9)
- Tuba8 (tubulin, alpha 8)
- Kifbp (kinesin family binding protein)
- Tubb1 (tubulin, beta 1 class VI)
- LOC134479831 (putative sperm motility kinase W)
- Tubb2a (tubulin, beta 2A class IIa)
- Eml4 (EMAP like 4)
- Smokl2 (sperm motility kinase like 2)
- Tuba3b (tubulin, alpha 3B)
- Togaram2 (TOG array regulator of axonemal microtubules 2)
- Tuba1c (tubulin, alpha 1C)
- Tuba4a (tubulin, alpha 4A)
- Ttll11 (tubulin tyrosine ligase like 11)
- Cdc14a (cell division cycle 14A)
- Mark2 (microtubule affinity regulating kinase 2)
- Ttll9 (tubulin tyrosine ligase like 9)
- Eml2 (EMAP like 2)
- Cetn4 (centrin 4)
- Tubb2b (tubulin, beta 2B class IIb)
- Haus6 (HAUS augmin like complex subunit 6)
- Efcab11 (EF-hand calcium binding domain 11)
- Calml4 (calmodulin-like 4)
- LOC134479633 (putative sperm motility kinase W)
- Tbcd (tubulin folding cofactor D)
- Ttll4 (tubulin tyrosine ligase like 4)
- Ttll2 (tubulin tyrosine ligase like 2)
- Smokl9 (sperm motility kinase like 9)
- Tuba1a-ps1 (tubulin, alpha 1A, pseudogene 1)
- Eml3 (EMAP like 3)
- Smokl4 (sperm motility kinase like 4)
- Tbcc (tubulin folding cofactor C)
- Ppp2r3c (protein phosphatase 2, regulatory subunit B'', gamma)
- Dync1li1 (dynein cytoplasmic 1 light intermediate chain 1)
- Cetn2 (centrin 2)
- Tbcel (tubulin folding cofactor E-like)
- Tuba3a (tubulin, alpha 3A)

Genes annotated directly: acts upstream of or within, ISO | involved in, IEA (5):
- Tacc3 (transforming, acidic coiled-coil containing protein 3)
- Tacc1 (transforming, acidic coiled-coil containing protein 1)
- Tacc2 (transforming, acidic coiled-coil containing protein 2)
- Bbs4 (Bardet-Biedl syndrome 4)
- Ulk4 (unc-51 like kinase 4)

Genes annotated directly: involved in, IBA; ISO (11):
Atat1, Map2, Map4, Mark4, Spata7, Tuba1a, Tubb4a, Tubb4b, Tubb5, Tubb6, Tubd1

Genes annotated directly: involved in, IEA; ISO (16):
Gas2l3, Tpgs2, Nav3, Disc1, Atxn7, Tedc1, Camsap3, Dock7, Phldb2, Cfap100, Knstrn, Tpgs1, Dst, Cul9, Map7d3, Bccip

Genes annotated directly: involved in, IEA (10):
Map10, Map6, Map6d1, Map7, Nusap1, Tubgcp2, Tubgcp3, Tubgcp4, Tubgcp5, Tubgcp6

Genes annotated directly: acts upstream of or within, ISO (25):
Wdr47, Pafah1b1, Birc5, Ranbp10, Ndel1, Wee1, Cep70, Prkcz, Nefh, Gabarap, Aurka, Nefl, Bbs1, Ptk2, Ss18, Axdnd1, Cep120, Nefm, Cntn2, Cfap44, Diaph3, Trim46, Cdc42bpa, Ccdc183, Rho

Genes annotated directly: involved in, ISS; IEA; ISO (4):
- Camsap1 (calmodulin regulated spectrin-associated protein 1)
- Camsap2 (calmodulin regulated spectrin-associated protein family, member 2)
- Fer (FER tyrosine kinase)
- Uxt (ubiquitously-expressed, prefoldin-like chaperone)

Genes annotated directly: involved in, ISO (14):
Apc2, Ccdc170, Cep290, Clasp1, Cstpp1, Kif2a, Lrrc49, Pcnt, Ssna1, Taok1, Tedc2, Ttbk2, Ttll1, Zpr1

Genes annotated directly: acts upstream of or within, ISO | involved in, IBA (5):
- Dync1li2 (dynein, cytoplasmic 1 light intermediate chain 2)
- Pard3 (par-3 family cell polarity regulator)
- Ttl (tubulin tyrosine ligase)
- Cgn (cingulin)
- Dclk2 (doublecortin-like kinase 2)

Shown not to apply (1):
- Mark4 : involved in, ISO
